Set: TG(20:1(11Z)/15:0/20:2n6)
Species: Homo sapiens
Database: Harmonizome dataset HMDB Metabolites of Enzymes
Link: http://www.hmdb.ca/metabolites/HMDB50325
Set type: metabolite
Association: protein-metabolite associations by manual literature curation
Measurement: association by literature curation

Genes (34):
APOA1, APOA4, APOA5, APOB, APOC3, APOE, CD36, CEL, CES1, CETP, CPT1A, CPT1B, CPT2, DGAT1, DGAT2, LIPA, LIPC, LIPE, LIPF, LIPG, LPL, MGLL, MOGAT1, MOGAT2, MOGAT3,
MTTP, P4HB, PLB1, PNLIP, PNLIPRP1, PNLIPRP2, PNPLA3, PNPLA4, SLC27A1
